Organism: Bos taurus
Source: Gene Ontology annotations
Aspect: biological process
Evidence codes: IEA electronic annotation

Genes annotated directly: involved in, IEA (4):
ADORA1 ADA TRPM2 ADORA2A

Further genes annotated to more specific terms (49):
RYR2, WT1, P2RY11, CRTC2, HCN1, TLR7, A0AAF6YHR7, INPP5K, P2RX1, P2RX2, TRPM4, A0A3Q1NCE9, HCN3, LOC783879, AQP8, P2RX7, PER1, P2RX3, DUOX1, P2RY1, P2RY6, RAPGEF2, ITGAE, DMTN, NDUFS4,
ABCC9, ABCC8, P2RX4, CRTC3, FKBP1A, AKAP9, DGKQ, CFTR, RAP1B, SLC5A5, IGFBP5, VGF, RYR1, SLC26A3, AQP1, AKAP6, PDE3A, PDE2A, ITPR2, HCN2, KCNQ1, HCN4, P2RX6, RAP1A

GO term: response to purine-containing compound
Any process that results in a change in state or activity of a cell or an organism (in terms of movement, secretion, enzyme production, gene expression, etc.) as a result of a purine-containing compound stimulus.
Identifier: GO:0014074
Parent terms: is a response to nitrogen compound
Child terms with annotated genes: response to caffeine (4); response to ATP (11); response to cAMP (29); response to cGMP (6); cellular response to purine-containing compound (5)
